Organism: Homo sapiens
Source: MSigDB 2026.2.Hs, KEGG MEDICUS pathways

Members (19):
- ADCY1 (adenylate cyclase 1)
- ADCY2 (adenylate cyclase 2)
- ADCY3 (adenylate cyclase 3)
- ADCY4 (adenylate cyclase 4)
- ADCY5 (adenylate cyclase 5)
- ADCY6 (adenylate cyclase 6)
- ADCY7 (adenylate cyclase 7)
- ADCY8 (adenylate cyclase 8)
- ADCY9 (adenylate cyclase 9)
- GNAI1 (G protein subunit alpha i1)
- GNAI2 (G protein subunit alpha i2)
- GNAI3 (G protein subunit alpha i3)
- GNAO1 (G protein subunit alpha o1)
- HTR1A (5-hydroxytryptamine receptor 1A)
- HTR1B (5-hydroxytryptamine receptor 1B)
- HTR1D (5-hydroxytryptamine receptor 1D)
- HTR1E (5-hydroxytryptamine receptor 1E)
- HTR1F (5-hydroxytryptamine receptor 1F)
- HTR5A (5-hydroxytryptamine receptor 5A)

Set: KEGG_MEDICUS_REFERENCE_SEROTONIN_HTR1_5_GNAI_O_SIGNALING_PATHWAY
Pathway Definition from KEGG: Serotonin -> (HTR1,HTR5A) -> (GNAI,GNAO) -| ADCY. Serotonin-HTR1/5-GNAI/O signaling pathway. Pathway ID: N01901. Pathway type: Reference. Pathway class: nt06544 Neuroactive ligand signaling.
Exact source: N01901
